Gene set: Aplasia cutis congenita ORPHA:1114
Species: Homo sapiens
Database: Enrichr library Orphanet Augmented 2021
Set type: genes associated with a disease
Resource: http://www.orphadata.org/

Genes (104):
- ACTN4 (actinin alpha 4)
- AGRN (agrin)
- AHNAK2 (AHNAK nucleoprotein 2)
- AMOTL2 (angiomotin like 2)
- ARHGAP39 (Rho GTPase activating protein 39)
- ARHGEF16 (Rho guanine nucleotide exchange factor 16)
- ARHGEF17 (Rho guanine nucleotide exchange factor 17)
- BCAM (basal cell adhesion molecule (Lutheran blood group))
- BCAR1 (BCAR1 scaffold protein, Cas family member)
- BMS1 (BMS1 ribosome biogenesis factor)
- CARD10 (caspase recruitment domain family member 10)
- CASKIN2 (CASK interacting protein 2)
- CCN1 (cellular communication network factor 1)
- CCND1 (cyclin D1)
- CDC42BPB (CDC42 binding protein kinase beta)
- CDC42EP1 (CDC42 effector protein 1)
- CEP170B (centrosomal protein 170B)
- CLUH (CLUH binding protein of NUMT mRNA)
- CNOT12 (CCR4-NOT transcription complex subunit 12)
- COL7A1 (collagen type VII alpha 1 chain)
- CTNND1 (catenin delta 1)
- DAB2IP (DAB2 interacting protein)
- DAG1 (dystroglycan 1)
- DDR1 (discoidin domain receptor tyrosine kinase 1)
- DLG5 (discs large MAGUK scaffold protein 5)
- DLL4 (delta like canonical Notch ligand 4)
- DOCK6 (dedicator of cytokinesis 6)
- DVL1 (dishevelled segment polarity protein 1)
- EGFR (epidermal growth factor receptor)
- EIF4G1 (eukaryotic translation initiation factor 4 gamma 1)
- EPB41L1 (erythrocyte membrane protein band 4.1 like 1)
- EPHA2 (EPH receptor A2)
- EPS8L2 (EPS8 signaling adaptor L2)
- ERRFI1 (ERBB receptor feedback inhibitor 1)
- FASN (fatty acid synthase)
- FAT1 (FAT atypical cadherin 1)
- FERMT1 (FERM domain containing kindlin 1)
- FKBP9 (FKBP prolyl isomerase 9)
- FLNB (filamin B)
- GIPC1 (GIPC PDZ domain containing family member 1)
- GJB3 (gap junction protein beta 3)
- GLIS2 (GLIS family zinc finger 2)
- GNA11 (G protein subunit alpha 11)
- GPC1 (glypican 1)
- HDLBP (high density lipoprotein binding protein)
- HR (HR lysine demethylase and nuclear receptor corepressor)
- HSPG2 (heparan sulfate proteoglycan 2)
- ID1 (inhibitor of DNA binding 1)
- ITGA3 (integrin subunit alpha 3)
- ITGB4 (integrin subunit beta 4)
- ITPR3 (inositol 1,4,5-trisphosphate receptor type 3)
- JAG2 (jagged canonical Notch ligand 2)
- KIAA1217 (KIAA1217)
- KIF1C (kinesin family member 1C)
- LAMA3 (laminin subunit alpha 3)
- LAMA5 (laminin subunit alpha 5)
- LAMB3 (laminin subunit beta 3)
- LRP5 (LDL receptor related protein 5)
- MAP4 (microtubule associated protein 4)
- MAST2 (microtubule associated serine/threonine kinase 2)
- MICALL2 (MICAL like 2)
- MMP15 (matrix metallopeptidase 15)
- MST1R (macrophage stimulating 1 receptor)
- MTSS2 (MTSS I-BAR domain containing 2)
- MYO1C (myosin IC)
- NFE2L1 (NFE2 like bZIP transcription factor 1)
- NHERF2 (NHERF family PDZ scaffold protein 2)
- NHSL3 (NHS like 3)
- NIBAN2 (niban apoptosis regulator 2)
- NR2F2 (nuclear receptor subfamily 2 group F member 2)
- NR2F6 (nuclear receptor subfamily 2 group F member 6)
- PACSIN3 (protein kinase C and casein kinase substrate in neurons 3)
- PCGF2 (polycomb group ring finger 2)
- PKP3 (plakophilin 3)
- PLCB3 (phospholipase C beta 3)
- PLCD3 (phospholipase C delta 3)
- PLEC (plectin)
- PLEKHG5 (pleckstrin homology and RhoGEF domain containing G5)
- PLXNA1 (plexin A1)
- PLXNB1 (plexin B1)
- PTPN21 (protein tyrosine phosphatase non-receptor type 21)
- PTPRF (protein tyrosine phosphatase receptor type F)
- PTPRU (protein tyrosine phosphatase receptor type U)
- RHBDF1 (rhomboid 5 homolog 1)
- RRBP1 (ribosome binding protein 1)
- RTKN (rhotekin)
- S100A16 (S100 calcium binding protein A16)
- SCRIB (scribble planar cell polarity protein)
- SEMA3B (semaphorin 3B)
- SEMA3F (semaphorin 3F)
- SHB (SH2 domain containing adaptor protein B)
- SIX5 (SIX homeobox 5)
- SMTN (smoothelin)
- SUN1 (Sad1 and UNC84 domain containing 1)
- TANC1 (tetratricopeptide repeat, ankyrin repeat and coiled-coil containing 1)
- TEAD1 (TEA domain transcription factor 1)
- TEAD3 (TEA domain transcription factor 3)
- TEAD4 (TEA domain transcription factor 4)
- TJP1 (tight junction protein 1)
- TMEM54 (transmembrane protein 54)
- TNS2 (tensin 2)
- VWA1 (von Willebrand factor A domain containing 1)
- WFS1 (wolframin ER transmembrane glycoprotein)
- YAP1 (Yes1 associated transcriptional regulator)
